protein tyrosine kinase activity
Canis lupus familiaris, Gene Ontology annotations

Catalysis of the reaction: ATP + a protein tyrosine = ADP + protein tyrosine phosphate.

Identifier: GO:0004713
Synonyms: protein-tyrosine kinase activity
Parent terms: is a protein kinase activity
Child terms with annotated genes: transmembrane receptor protein tyrosine kinase activity (57); non-membrane spanning protein tyrosine kinase activity (43); histone H3Y41 kinase activity (1); histone H2AXY142 kinase activity (1)
Aspect: molecular function
Evidence codes: IBA biological aspect of ancestor; IEA electronic annotation; ISS sequence or structural similarity

Genes annotated directly (3):
- ALK (ALK receptor tyrosine kinase): enables, IEA; ISS
- YES1 (YES proto-oncogene 1, Src family tyrosine kinase): enables, IEA; ISS
- MAP2K2 (mitogen-activated protein kinase kinase 2): enables, ISS; IEA

Genes annotated directly: enables, IEA; IBA (8):
- ABL1 (ABL proto-oncogene 1, non-receptor tyrosine kinase)
- FER (FER tyrosine kinase)
- FES (FES proto-oncogene, tyrosine kinase)
- LMTK1 (lemur tail kinase 1)
- SYK (spleen associated tyrosine kinase)
- TNK1 (tyrosine kinase non receptor 1)
- TNK2 (tyrosine kinase non receptor 2)
- ZAP70 (zeta chain of T cell receptor associated protein kinase 70)

Genes annotated directly: enables, IEA (93):
A0A8I3PE82, A0A8I3Q597, ABL2, AXL, BAZ1B, BLK, BMX, BTK, CSF1R, CSK, DDR1, DDR2, DSTYK, DYRK2, EGFR, EPHA1, EPHA2, EPHA3, EPHA4, EPHA5, EPHA7, EPHA8, EPHB1, EPHB2, EPHB3,
EPHB4, ERBB2, ERBB3, ERBB4, FGFR1, FGFR2, FGFR3, FGFR4, FGR, FLT1, FLT3, FLT4, FRK, FYN, HCK, HIPK1, HIPK3, IGF1R, INSR, INSRR, ITK, JAK1, JAK2, JAK3, KDR,
KIT, LCK, LMTK2, LMTK3, LOC119865729, LYN, MATK, MERTK, MET, MST1R, MTOR, MUSK, NEK10, NTRK1, NTRK2, NTRK3, PDGFRA, PDGFRB, PLK4, PRAG1, PRKCD, PTK2, PTK2B, PTK7, RET,
ROR1, ROR2, ROS1, RPS6KA5, RYK, SRC, SRMS, STYK1, TEC, TEK, TESK1, TESK2, TIE1, TP53RK, TTN, TXK, TYK2, TYRO3

Genes annotated directly: enables, IBA; IEA (8):
- CLK1 (CDC like kinase 1)
- CLK2 (CDC like kinase 2)
- CLK3 (CDC like kinase 3)
- CLK4 (CDC like kinase 4)
- HIPK2 (homeodomain interacting protein kinase 2)
- HIPK4 (homeodomain interacting protein kinase 4)
- WEE1 (WEE1 G2 checkpoint kinase)
- WEE2 (WEE2 oocyte meiosis inhibiting kinase)

Further genes annotated to more specific terms (13):
- PKDCC (protein kinase domain containing, cytoplasmic)
- RIPK2 (receptor interacting serine/threonine kinase 2)
- DYRK1A (dual specificity tyrosine phosphorylation regulated kinase 1A)
- PDGFRL (platelet derived growth factor receptor like)
- EPHB6 (EPH receptor B6)
- MELK (maternal embryonic leucine zipper kinase)
- NRP1 (neuropilin 1)
- A0A8I3S197
- NRP2 (neuropilin 2)
- FGFRL1 (fibroblast growth factor receptor like 1)
- A0A8I3S159
- EIF2AK3 (eukaryotic translation initiation factor 2 alpha kinase 3)
- EPHA10 (EPH receptor A10)
